Gene class: Elevated expression in Fibroblasts (cell type group)
Species: Homo sapiens
Database: Human Protein Atlas

Genes (208):
- MMP1: (cell type enhanced, 91.6 nCPM)
- TCF21: (cell type enhanced, 92.6 nCPM)
- KCNE4: (cell type enhanced, 77.5 nCPM)
- IGFBP6: (cell type enhanced, 2165.8 nCPM)
- FOXF2: (group enriched, 18.0 nCPM)
- GAS1: (cell type enhanced, 166.3 nCPM)
- DCN (decorin): (cell type enhanced, 7858.0 nCPM)
- LPAR1: (cell type enhanced, 347.3 nCPM)
- ADGRD1: (cell type enhanced, 139.3 nCPM)
- C1R: (cell type enhanced, 37.5 nCPM)
- AEBP1: (cell type enhanced, 307.2 nCPM)
- CFD: (group enriched, 2406.7 nCPM)
- GDF10: (group enriched, 21.8 nCPM)
- GPC3: (cell type enhanced, 326.8 nCPM)
- IGFBP5: (cell type enhanced, 1931.8 nCPM)
- COL6A1 (collagen type VI alpha 1 chain): (cell type enhanced, 743.2 nCPM)
- RCN3: (cell type enhanced, 80.8 nCPM)
- DCLK1: (cell type enhanced, 603.2 nCPM)
- FBN1: (cell type enhanced, 743.1 nCPM)
- WNT2: (group enriched, 63.6 nCPM)
- SHISA3: (cell type enhanced, 15.1 nCPM)
- SFRP4: (cell type enhanced, 349.4 nCPM)
- SFRP2: (cell type enriched, 702.0 nCPM)
- APOD (apolipoprotein D): (cell type enhanced, 3441.8 nCPM)
- SP9: (cell type enhanced, 1.4 nCPM)
- DMP1: (cell type enhanced, 1.1 nCPM)
- ADAM33: (cell type enhanced, 59.8 nCPM)
- COL6A5 (collagen type VI alpha 5 chain): (group enriched, 3.7 nCPM)
- DACT1 (dishevelled binding antagonist of beta catenin 1): (cell type enhanced, 5.1 nCPM)
- ABCA9: (group enriched, 487.7 nCPM)
- MYOC: (group enriched, 115.0 nCPM)
- C7: (cell type enhanced, 761.2 nCPM)
- FMOD: (cell type enhanced, 69.0 nCPM)
- SRPX: (cell type enhanced, 272.9 nCPM)
- THY1: (cell type enhanced, 153.4 nCPM)
- MSC: (cell type enhanced, 25.5 nCPM)
- CDH11: (cell type enhanced, 275.8 nCPM)
- OGN: (cell type enhanced, 264.1 nCPM)
- PCDH18: (cell type enhanced, 72.3 nCPM)
- MMP19: (cell type enhanced, 100.0 nCPM)
- C12orf60 (chromosome 12 open reading frame 60): (cell type enhanced, 173.8 nCPM)
- GSN: (cell type enhanced, 3017.0 nCPM)
- CFH: (cell type enhanced, 82.4 nCPM)
- SSTR2: (cell type enhanced, 2.6 nCPM)
- MMP27: (group enriched, 5.2 nCPM)
- LEPR: (cell type enhanced, 237.9 nCPM)
- HGF: (cell type enhanced, 109.9 nCPM)
- OSR1: (cell type enhanced, 30.4 nCPM)
- PRRX2: (cell type enhanced, 76.9 nCPM)
- GGT5 (gamma-glutamyltransferase 5): (cell type enhanced, 104.9 nCPM)
- COL12A1: (cell type enhanced, 256.5 nCPM)
- POSTN: (cell type enhanced, 246.1 nCPM)
- PRDM6: (cell type enhanced, 44.6 nCPM)
- MXRA8: (cell type enhanced, 200.3 nCPM)
- P2RX2: (cell type enhanced, 7.6 nCPM)
- PRRX1: (cell type enhanced, 399.8 nCPM)
- PTGFR (prostaglandin F receptor): (cell type enhanced, 73.3 nCPM)
- COL3A1: (group enriched, 1545.0 nCPM)
- DPT: (cell type enhanced, 135.2 nCPM)
- FST: (cell type enhanced, 70.1 nCPM)
- CRLF1: (cell type enhanced, 137.6 nCPM)
- TBX18: (cell type enhanced, 69.0 nCPM)
- PLAC9: (cell type enhanced, 634.7 nCPM)
- GFPT2: (cell type enhanced, 281.4 nCPM)
- TWIST1: (cell type enhanced, 108.5 nCPM)
- FGF7 (fibroblast growth factor 7): (cell type enhanced, 356.5 nCPM)
- DLK1: (group enriched, 448.6 nCPM)
- CXCL12: (cell type enhanced, 323.2 nCPM)
- SOD3: (cell type enhanced, 414.5 nCPM)
- PI16: (group enriched, 226.1 nCPM)
- SERPING1: (cell type enhanced, 889.5 nCPM)
- SERPINE2: (cell type enhanced, 472.2 nCPM)
- CEMIP (cell migration inducing hyaluronidase 1): (cell type enhanced, 275.4 nCPM)
- LRRC15: (cell type enhanced, 2.8 nCPM)
- ANGPTL5: (cell type enhanced, 33.2 nCPM)
- CCN5: (cell type enhanced, 291.8 nCPM)
- IGFBP4: (cell type enhanced, 760.7 nCPM)
- MAMDC2: (cell type enhanced, 132.1 nCPM)
- F10: (cell type enhanced, 118.4 nCPM)
- PDGFRA: (group enriched, 245.6 nCPM)
- RAMP2: (group enriched, 178.1 nCPM)
- ACVRL1: (cell type enhanced, 53.4 nCPM)
- INHBA: (cell type enhanced, 345.8 nCPM)
- EBF2: (cell type enhanced, 175.5 nCPM)
- SCARA5: (cell type enhanced, 293.3 nCPM)
- PTGIS: (cell type enhanced, 172.4 nCPM)
- COL1A2 (collagen type I alpha 2 chain): (cell type enhanced, 1710.9 nCPM)
- TNN: (cell type enhanced, 10.8 nCPM)
- GALNT15: (cell type enhanced, 300.9 nCPM)
- KERA: (cell type enhanced, 2.8 nCPM)
- ADAMTS4: (cell type enhanced, 96.6 nCPM)
- FBLN2: (cell type enhanced, 430.8 nCPM)
- NR2F1: (cell type enhanced, 192.4 nCPM)
- COL6A3: (cell type enhanced, 914.5 nCPM)
- HAS2: (cell type enhanced, 121.6 nCPM)
- PITX2 (paired like homeodomain 2): (cell type enhanced, 53.2 nCPM)
- FGF10: (cell type enhanced, 106.0 nCPM)
- MMP2: (cell type enhanced, 737.2 nCPM)
- IL11: (cell type enriched, 62.7 nCPM)
- RTL1: (cell type enhanced, 22.2 nCPM)
- FGF16 (fibroblast growth factor 16): (cell type enhanced, 1.1 nCPM)
- EGFL6: (cell type enhanced, 143.3 nCPM)
- VIT: (cell type enhanced, 213.4 nCPM)
- OLFML3: (group enriched, 261.8 nCPM)
- PDGFRL: (cell type enhanced, 141.8 nCPM)
- CRISPLD2: (cell type enhanced, 765.1 nCPM)
- TMEM100: (cell type enhanced, 41.4 nCPM)
- TWIST2 (twist family bHLH transcription factor 2): (cell type enhanced, 11.0 nCPM)
- SNAI2: (cell type enhanced, 74.2 nCPM)
- NID1: (cell type enhanced, 541.9 nCPM)
- CYGB (cytoglobin): (cell type enhanced, 75.8 nCPM)
- HAPLN1: (cell type enriched, 108.4 nCPM)
- TMEM119: (cell type enhanced, 31.3 nCPM)
- PRELP: (cell type enhanced, 473.2 nCPM)
- ACSM1: (group enriched, 172.0 nCPM)
- MEDAG: (cell type enhanced, 227.4 nCPM)
- PDGFRB: (cell type enhanced, 196.7 nCPM)
- CD248: (cell type enhanced, 145.8 nCPM)
- PLAC1: (cell type enhanced, 25.3 nCPM)
- TSLP: (cell type enhanced, 25.3 nCPM)
- MFAP4 (microfibril associated protein 4): (cell type enhanced, 590.2 nCPM)
- CLEC3B: (cell type enhanced, 27.2 nCPM)
- HTRA3: (cell type enhanced, 116.2 nCPM)
- FGF2 (fibroblast growth factor 2): (cell type enhanced, 168.1 nCPM)
- CPZ: (cell type enhanced, 1.2 nCPM)
- GSC: (cell type enhanced, 7.2 nCPM)
- CADM3: (group enriched, 45.1 nCPM)
- ABCA6: (cell type enhanced, 429.1 nCPM)
- FSTL1: (cell type enhanced, 637.6 nCPM)
- ANGPTL2: (cell type enhanced, 72.6 nCPM)
- PDPN: (cell type enhanced, 145.2 nCPM)
- CYBRD1: (cell type enhanced, 336.6 nCPM)
- RSPO1: (cell type enhanced, 9.1 nCPM)
- CCL19: (cell type enhanced, 48.1 nCPM)
- VEGFD: (cell type enhanced, 66.6 nCPM)
- C1QTNF2: (cell type enhanced, 17.7 nCPM)
- ISM1 (isthmin 1): (cell type enhanced, 93.0 nCPM)
- PTX3: (cell type enhanced, 91.7 nCPM)
- CHRDL1: (cell type enhanced, 79.0 nCPM)
- OMD: (cell type enhanced, 136.1 nCPM)
- C1S: (cell type enhanced, 960.8 nCPM)
- PODN: (cell type enhanced, 244.0 nCPM)
- FIBIN: (cell type enhanced, 87.9 nCPM)
- ADAMTS5: (cell type enhanced, 161.7 nCPM)
- CCN4: (cell type enhanced, 36.0 nCPM)
- BARX1: (cell type enhanced, 11.8 nCPM)
- GPX3: (cell type enhanced, 1282.6 nCPM)
- MATN4: (cell type enhanced, 6.7 nCPM)
- MYH13: (cell type enhanced, 15.3 nCPM)
- MFAP5: (cell type enhanced, 759.2 nCPM)
- COMP: (group enriched, 76.4 nCPM)
- MGP: (cell type enhanced, 4591.4 nCPM)
- LRRN4CL: (cell type enhanced, 47.2 nCPM)
- COL1A1: (cell type enhanced, 1258.4 nCPM)
- HOXC8: (cell type enhanced, 2.2 nCPM)
- CTHRC1: (cell type enhanced, 141.1 nCPM)
- BDKRB1: (cell type enhanced, 22.8 nCPM)
- MAP1LC3C: (cell type enhanced, 3.7 nCPM)
- CILP: (group enriched, 163.9 nCPM)
- CTSK: (group enriched, 347.6 nCPM)
- CLMP: (cell type enhanced, 235.1 nCPM)
- RSPO3: (cell type enhanced, 93.7 nCPM)
- WNT11: (cell type enhanced, 17.2 nCPM)
- LAMA2: (cell type enhanced, 2897.5 nCPM)
- CYP1B1: (cell type enhanced, 273.1 nCPM)
- TRPA1: (cell type enhanced, 59.2 nCPM)
- ANGPTL7: (group enriched, 43.4 nCPM)
- COL6A2: (cell type enhanced, 1238.3 nCPM)
- FAM180A: (group enriched, 40.1 nCPM)
- COL5A1: (cell type enhanced, 202.6 nCPM)
- BMP5: (cell type enhanced, 62.5 nCPM)
- SCARF2: (cell type enhanced, 29.9 nCPM)
- FOXF1: (group enriched, 44.7 nCPM)
- LRP1: (cell type enhanced, 444.0 nCPM)
- CD34: (cell type enhanced, 133.0 nCPM)
- ENSG00000289697: (cell type enhanced, 3.0 nCPM)
- LOX: (cell type enhanced, 111.6 nCPM)
- DIO3: (group enriched, 28.8 nCPM)
- MRC2: (cell type enhanced, 163.2 nCPM)
- MYH4: (cell type enhanced, 6.1 nCPM)
- DDR2 (discoidin domain receptor tyrosine kinase 2): (cell type enhanced, 366.1 nCPM)
- OLFML1: (cell type enhanced, 46.6 nCPM)
- LTBP2: (cell type enhanced, 194.1 nCPM)
- HIC1: (cell type enhanced, 55.5 nCPM)
- ELN: (cell type enhanced, 319.5 nCPM)
- COL5A2: (cell type enhanced, 415.1 nCPM)
- KIAA1755: (cell type enhanced, 42.0 nCPM)
- FKBP10: (cell type enhanced, 102.3 nCPM)
- ISLR: (cell type enriched, 14.2 nCPM)
- NKD2 (NKD inhibitor of Wnt signaling pathway 2): (cell type enhanced, 3.2 nCPM)
- ABI3BP: (cell type enhanced, 487.9 nCPM)
- CCDC80: (cell type enhanced, 1048.8 nCPM)
- THBS2: (cell type enhanced, 252.7 nCPM)
- ACKR3: (cell type enhanced, 192.3 nCPM)
- COL14A1: (cell type enhanced, 271.6 nCPM)
- FBLN5: (group enriched, 322.1 nCPM)
- TNXB: (cell type enhanced, 15.5 nCPM)
- TIMP1 (TIMP metallopeptidase inhibitor 1): (cell type enhanced, 2389.5 nCPM)
- IGF1: (cell type enhanced, 514.9 nCPM)
- SVEP1: (cell type enhanced, 349.5 nCPM)
- TNFAIP6: (cell type enhanced, 294.9 nCPM)
- FAP: (group enriched, 70.9 nCPM)
- GEM (GTP binding protein overexpressed in skeletal muscle): (cell type enhanced, 402.1 nCPM)
- SPARCL1: (cell type enhanced, 1548.2 nCPM)
- FBLN1: (cell type enhanced, 1820.2 nCPM)
- CCL11: (cell type enriched, 42.5 nCPM)
- EMILIN1: (cell type enhanced, 91.8 nCPM)
- MMP3: (cell type enhanced, 89.3 nCPM)
